Organism: Bos taurus
Source: Gene Ontology annotations
Aspect: biological process
Evidence codes: IBA biological aspect of ancestor; IEA electronic annotation; ISS sequence or structural similarity

Genes annotated directly (8):
- NEK2 (NIMA related kinase 2): involved in, IBA; IEA
- NTMT1 (N-terminal Xaa-Pro-Lys N-methyltransferase 1): involved in, IEA; ISS
- ABRAXAS2 (abraxas 2, BRISC complex subunit): involved in, ISS; IEA
- SPC25 (SPC25 component of NDC80 kinetochore complex): involved in, IEA; ISS; IBA
- NAA60 (N-alpha-acetyltransferase 60, NatF catalytic subunit): involved in, ISS; IBA
- CCDC86 (coiled-coil domain containing 86): involved in, IEA; ISS
- ERCC2 (ERCC excision repair 2, TFIIH core complex helicase subunit): involved in, ISS
- NDEL1 (nudE neurodevelopment protein 1 like 1): involved in, IBA; IEA

Genes annotated directly: involved in, IEA (21):
ARL8B, BRCA1, CENPC, CENPE, CENPN, CENPT, DSN1, HJURP, INCENP, KNSTRN, LOC101906134, MIS12, MTCL2, NDC80, NEK6, PHF13, RCC1, SETDB2, SPAG5, SRPK1, TOP2A

Genes annotated directly: involved in, IEA; IBA (5):
A0A3Q1MUD5, LOC132343308, SKA1, SKA2, SKA3

Genes annotated directly: involved in, IBA (9):
BIRC5, CDCA2, CENPH, MKI67, PMF1, PPP1R7, SPC24, TLK1, TTK

Further genes annotated to more specific terms (163):
A0A3Q1LIK2, A0A3Q1LMR9, A0A3Q1M588, A0ABI0P0X3, A0ACM8Q8X2, ABRAXAS1, AKAP8, AKAP8L, ANKRD53, ARHGEF10, AURKB, BAG6, BCCIP, C10H14orf39, C3H1orf146, CCDC61, CCDC69, CCNB1, CDT1, CENATAC, CENPA, CENPF, CENPI, CEP57, CEP63,
CHAMP1, CHEK2, CHMP1B, CHMP3, CHMP4A, CHMP4C, CHMP5, CHMP6, CSNK1D, CUL3, DCAF13, DIS3L2, DMC1, EML3, EML4, ESPL1, FANCD2, G3MYU8, GEM, GOLGA2, H3-3A, H3-3D, H3-4, H3-5, HAUS1,
HAUS2, HAUS3, HAUS4, HAUS5, HAUS6, HAUS7, HDAC3, HORMAD1, HORMAD2, IHO1, KASH5, KATNB1, KIF11, KIF14, KIF18A, KIF18B, KIF22, KIF27, KIF2A, KIF2B, KIF2C, KIF3B, KIF3C, KIF4A, KIFC1,
KLHDC8B, KNL1, KNTC1, KPNB1, LATS1, LOC101904477, LOC132344360, LOC132345077, LOC613345, LOC781224, LSM14A, LZTS2, M1AP, MAP10, MAP1S, MAP9, MAPRE1, MAPRE2, MEI4, MEIOC, MISP, MSH5, MZT1, NCAPD2, NCAPD3,
NCAPG, NCAPG2, NCAPH, NCAPH2, NCOR1, NIPBL, NSL1, NUDC, NUP62, NUSAP1, PLK1, PPP2R1A, PRICKLE1, PSMC3IP, PSRC1, PTTG1, RAB24, RACGAP1, RAN, RB1, RECQL5, RHOA, RNF212B, RRS1, SAC3D1,
SACK1D, SEH1L, SGO1, SGO2, SHOC1, SIRT7, SKP1, SMARCAD1, SMC2, SMC4, SPATA22, SPDL1, SPICE1, STAG1, STAG2, SYCE1, SYCE1L, SYCE3, SYCP1, TERB1, TERB2, TEX11, TEX12, TEX14, TEX15,
TOP3A, TPX2, TRIP13, TUBG1, TUBG2, TUBGCP3, VPS4A, VPS4B, WAPL, WASHC5, WRAP73, ZW10, ZWINT

GO term: chromosome segregation
The process in which genetic material, in the form of chromosomes, is organized into specific structures and then physically separated and apportioned to two or more sets. In eukaryotes, chromosome segregation begins with the condensation of chromosomes, includes chromosome separation, and ends when chromosomes have completed movement to the spindle poles.
Identifier: GO:0007059
Synonyms: chromosome division
Parent terms: is a cell cycle process
Child terms with annotated genes: spindle assembly (58); chromosome separation (10); nuclear chromosome segregation (153)
